# neuromuscular junction

Organism: Bos taurus
Source: Gene Ontology annotations
Aspect: cellular component
Evidence codes: IBA biological aspect of ancestor; IDA direct assay; IEA electronic annotation; IMP mutant phenotype; ISS sequence or structural similarity

The junction between the axon of a motor neuron and a muscle fiber. In response to the arrival of action potentials, the presynaptic button releases molecules of neurotransmitters into the synaptic cleft. These diffuse across the cleft and transmit the signal to the postsynaptic membrane of the muscle fiber, leading to a change in post-synaptic potential.

Genes annotated directly (11):
- CHRNE (cholinergic receptor nicotinic epsilon subunit): is active in, IDA PMID:2423878; IMP PMID:2423878 | located in, IEA
- F2R (coagulation factor II thrombin receptor): located in, ISS
- ACHE (acetylcholinesterase): is active in, IEA | located in, IEA
- CDK5 (cyclin dependent kinase 5): located in, ISS
- SNTA1 (syntrophin alpha 1): is active in, IBA
- CHRND (cholinergic receptor nicotinic delta subunit): is active in, IEA | located in, IEA
- RAPSN (receptor associated protein of the synapse): is active in, IBA | located in, IEA
- CHRNG (cholinergic receptor nicotinic gamma subunit): is active in, IDA PMID:2423878; IMP PMID:2423878 | located in, IEA
- SYNGR3 (synaptogyrin 3): located in, IEA | is active in, IBA
- PRKACA (protein kinase cAMP-activated catalytic subunit alpha): located in, ISS; IEA
- CDK5R1 (cyclin dependent kinase 5 regulatory subunit 1): located in, ISS

Genes annotated directly: located in, IEA (18):
CDH15 COL4A5 DES DLG1 DLG2 DLG3 DLG4 DOK7 LRP4 MUSK PDZRN3 PRKAR1A SERPINE2 SLC8A3 SV2A SYP TRIP4 UTRN

Genes annotated directly: is active in, IEA (16):
- COLQ (collagen like tail subunit of asymmetric acetylcholinesterase)
- CRK (CRK proto-oncogene, adaptor protein)
- CRKL (CRK like proto-oncogene, adaptor protein)
- DLGAP3 (DLG associated protein 3)
- DLGAP4 (DLG associated protein 4)
- DNAJC5 (DnaJ heat shock protein family (Hsp40) member C5)
- ERBB2 (erb-b2 receptor tyrosine kinase 2)
- LAMA2 (laminin subunit alpha 2)
- LAMA4 (laminin subunit alpha 4)
- LAMA5 (laminin subunit alpha 5)
- LAMB2 (laminin, beta 2 (laminin S))
- NEFL (neurofilament light chain)
- NGFR (nerve growth factor receptor)
- SARM1 (sterile alpha and TIR motif containing 1)
- STXBP5L (syntaxin binding protein 5L)
- TUBA1A (tubulin, alpha 1a)

Further genes annotated to more specific terms (1):
BLOC1S6

Identifier: GO:0031594
Parent terms: is a synapse
Child terms with annotated genes: postsynapse of neuromuscular junction (1)
